microRNA set: Kidney diseases
Species: Homo sapiens
Database: miEAA, MNDR precursor

microRNAs (510):
hsa-mir-569, hsa-mir-138-2, hsa-mir-30a, hsa-mir-1301, hsa-mir-128-1, hsa-mir-633, hsa-mir-29a, hsa-mir-409, hsa-mir-1293, hsa-mir-134, hsa-mir-663b, hsa-mir-93, hsa-mir-181c, hsa-mir-1256, hsa-mir-133a-1, hsa-mir-2110, hsa-mir-103b-2, hsa-mir-544b, hsa-mir-508, hsa-mir-1227, hsa-mir-133a-2, hsa-mir-384, hsa-mir-499b, hsa-mir-149, hsa-mir-105-2,
hsa-mir-218-2, hsa-mir-301a, hsa-mir-300, hsa-mir-518a-2, hsa-mir-941-1, hsa-mir-1302-3, hsa-mir-29b-2, hsa-mir-199a-1, hsa-mir-548c, hsa-mir-452, hsa-mir-636, hsa-mir-1909, hsa-mir-598, hsa-mir-518f, hsa-mir-1258, hsa-mir-302b, hsa-mir-10b, hsa-mir-328, hsa-mir-302f, hsa-mir-154, hsa-mir-129-2, hsa-let-7b, hsa-mir-125b-1, hsa-mir-202, hsa-mir-509-1,
hsa-mir-135a-2, hsa-mir-329-2, hsa-mir-590, hsa-mir-1-1, hsa-mir-383, hsa-mir-1287, hsa-mir-196b, hsa-mir-135b, hsa-mir-873, hsa-mir-124-3, hsa-mir-615, hsa-mir-7-1, hsa-mir-124-2, hsa-mir-619, hsa-mir-505, hsa-mir-191, hsa-mir-519a-2, hsa-let-7f-2, hsa-mir-181b-1, hsa-mir-151a, hsa-mir-514a-2, hsa-mir-337, hsa-mir-330, hsa-mir-31, hsa-mir-1302-5,
hsa-mir-145, hsa-mir-1236, hsa-mir-204, hsa-mir-29c, hsa-mir-548a-1, hsa-mir-373, hsa-mir-136, hsa-mir-19b-2, hsa-mir-153-2, hsa-mir-3179-3, hsa-mir-378f, hsa-mir-593, hsa-mir-501, hsa-mir-3186, hsa-mir-523, hsa-mir-302a, hsa-mir-424, hsa-mir-605, hsa-mir-193b, hsa-mir-591, hsa-mir-3940, hsa-mir-509-2, hsa-mir-375, hsa-mir-450b, hsa-mir-142,
hsa-mir-30c-2, hsa-mir-1245b, hsa-mir-495, hsa-mir-450a-1, hsa-mir-1305, hsa-mir-181a-2, hsa-mir-103a-1, hsa-mir-520d, hsa-mir-297, hsa-mir-504, hsa-mir-1231, hsa-mir-144, hsa-mir-320b-2, hsa-let-7a-1, hsa-mir-320a, hsa-mir-130b, hsa-mir-199b, hsa-mir-659, hsa-mir-516a-1, hsa-mir-448, hsa-mir-376a-1, hsa-mir-1302-7, hsa-mir-1302-2, hsa-mir-491, hsa-mir-362,
hsa-mir-1233-2, hsa-mir-885, hsa-mir-30b, hsa-mir-33a, hsa-mir-758, hsa-mir-34b, hsa-mir-1228, hsa-mir-323a, hsa-mir-193a, hsa-mir-146b, hsa-mir-302d, hsa-mir-1302-4, hsa-mir-205, hsa-mir-34c, hsa-mir-1296, hsa-mir-196a-2, hsa-mir-378b, hsa-mir-138-1, hsa-mir-574, hsa-mir-572, hsa-mir-516b-1, hsa-mir-103b-1, hsa-mir-139, hsa-mir-378d-2, hsa-mir-584,
hsa-mir-499a, hsa-mir-181d, hsa-mir-32, hsa-mir-744, hsa-mir-1290, hsa-mir-95, hsa-mir-512-1, hsa-mir-4257, hsa-mir-378g, hsa-mir-381, hsa-mir-525, hsa-mir-335, hsa-mir-34a, hsa-mir-29b-1, hsa-mir-641, hsa-mir-1180, hsa-mir-942, hsa-mir-628, hsa-mir-451b, hsa-mir-520c, hsa-mir-1285-2, hsa-mir-23a, hsa-mir-378d-1, hsa-mir-1202, hsa-mir-30d,
hsa-mir-1322, hsa-mir-511, hsa-mir-616, hsa-mir-500b, hsa-mir-129-1, hsa-mir-365a, hsa-mir-612, hsa-mir-550b-1, hsa-mir-617, hsa-mir-99b, hsa-mir-487a, hsa-mir-524, hsa-mir-513a-1, hsa-mir-661, hsa-mir-517a, hsa-mir-15b, hsa-mir-548a-2, hsa-mir-187, hsa-mir-190a, hsa-mir-1323, hsa-mir-520a, hsa-mir-455, hsa-mir-599, hsa-mir-224, hsa-mir-101-2,
hsa-mir-1469, hsa-mir-769, hsa-mir-635, hsa-mir-1181, hsa-mir-570, hsa-mir-513a-2, hsa-mir-184, hsa-mir-1273c, hsa-mir-551a, hsa-mir-16-2, hsa-mir-1233-1, hsa-mir-654, hsa-mir-200b, hsa-mir-181b-2, hsa-mir-211, hsa-mir-370, hsa-mir-1275, hsa-mir-182, hsa-mir-24-1, hsa-mir-18b, hsa-mir-92a-1, hsa-mir-320d-1, hsa-mir-1260a, hsa-mir-490, hsa-mir-200c,
hsa-mir-655, hsa-mir-515-2, hsa-mir-941-4, hsa-mir-190b, hsa-mir-135a-1, hsa-mir-19a, hsa-mir-301b, hsa-mir-324, hsa-mir-20b, hsa-mir-132, hsa-mir-126, hsa-mir-515-1, hsa-mir-25, hsa-mir-502, hsa-mir-106a, hsa-mir-625, hsa-mir-489, hsa-mir-382, hsa-mir-152, hsa-mir-194-1, hsa-mir-92b, hsa-mir-379, hsa-mir-2861, hsa-mir-497, hsa-mir-3130-2,
hsa-mir-19b-1, hsa-mir-92a-2, hsa-mir-196a-1, hsa-mir-378a, hsa-mir-369, hsa-mir-363, hsa-mir-561, hsa-mir-208a, hsa-mir-148b, hsa-mir-143, hsa-mir-188, hsa-mir-4306, hsa-mir-532, hsa-mir-520e, hsa-mir-33b, hsa-mir-26b, hsa-mir-181a-1, hsa-mir-487b, hsa-mir-3151, hsa-mir-1302-6, hsa-mir-1297, hsa-mir-492, hsa-mir-15a, hsa-mir-548a-3, hsa-mir-514a-1,
hsa-mir-7-2, hsa-mir-320d-2, hsa-mir-223, hsa-mir-99a, hsa-mir-938, hsa-mir-325, hsa-mir-941-3, hsa-mir-27b, hsa-mir-1302-1, hsa-mir-513b, hsa-mir-371a, hsa-mir-96, hsa-mir-378h, hsa-mir-485, hsa-mir-503, hsa-let-7a-3, hsa-mir-520g, hsa-mir-421, hsa-mir-431, hsa-mir-331, hsa-mir-935, hsa-mir-493, hsa-mir-506, hsa-mir-545, hsa-mir-526b,
hsa-mir-329-1, hsa-mir-122, hsa-mir-28, hsa-mir-526a-1, hsa-mir-449c, hsa-mir-195, hsa-mir-302c, hsa-mir-527, hsa-mir-516b-2, hsa-mir-668, hsa-mir-185, hsa-mir-302e, hsa-mir-22, hsa-mir-146a, hsa-mir-575, hsa-mir-378c, hsa-mir-711, hsa-mir-517c, hsa-mir-378e, hsa-mir-1245a, hsa-mir-9-3, hsa-mir-18a, hsa-mir-299, hsa-let-7a-2, hsa-mir-377,
hsa-mir-1246, hsa-mir-140, hsa-mir-148a, hsa-mir-10a, hsa-mir-1207, hsa-mir-98, hsa-mir-519b, hsa-mir-624, hsa-mir-483, hsa-mir-622, hsa-mir-519c, hsa-mir-26a-1, hsa-mir-539, hsa-mir-128-2, hsa-mir-548d-2, hsa-mir-660, hsa-mir-627, hsa-mir-186, hsa-mir-521-1, hsa-mir-2355, hsa-mir-433, hsa-mir-7-3, hsa-mir-600, hsa-mir-1915, hsa-mir-30c-1,
hsa-mir-23b, hsa-mir-183, hsa-mir-610, hsa-mir-199a-2, hsa-mir-1285-1, hsa-mir-9-1, hsa-mir-376b, hsa-mir-3179-2, hsa-mir-24-2, hsa-mir-519e, hsa-mir-512-2, hsa-mir-519a-1, hsa-mir-216a, hsa-mir-27a, hsa-mir-200a, hsa-mir-342, hsa-mir-520f, hsa-let-7e, hsa-mir-320e, hsa-mir-20a, hsa-mir-432, hsa-mir-526a-2, hsa-mir-449b, hsa-mir-1179, hsa-mir-708,
hsa-mir-365b, hsa-mir-520b, hsa-mir-522, hsa-mir-3148, hsa-mir-1249, hsa-mir-411, hsa-mir-216b, hsa-mir-592, hsa-mir-766, hsa-mir-671, hsa-mir-933, hsa-mir-1183, hsa-mir-338, hsa-mir-212, hsa-mir-1302-8, hsa-mir-718, hsa-mir-1286, hsa-mir-103a-2, hsa-mir-296, hsa-mir-376a-2, hsa-mir-488, hsa-mir-548d-1, hsa-mir-218-1, hsa-mir-208b, hsa-mir-141,
hsa-mir-101-1, hsa-mir-657, hsa-mir-125b-2, hsa-mir-214, hsa-mir-514a-3, hsa-mir-1266, hsa-mir-589, hsa-mir-206, hsa-mir-638, hsa-mir-367, hsa-mir-548b, hsa-mir-1224, hsa-mir-423, hsa-mir-500a, hsa-mir-105-1, hsa-mir-601, hsa-mir-596, hsa-mir-567, hsa-mir-510, hsa-mir-518e, hsa-mir-1471, hsa-mir-17, hsa-mir-550b-2, hsa-mir-518c, hsa-mir-583,
hsa-mir-542, hsa-mir-1827, hsa-mir-376c, hsa-let-7d, hsa-mir-513c, hsa-mir-125a, hsa-mir-1271, hsa-mir-582, hsa-mir-422a, hsa-mir-340, hsa-mir-26a-2, hsa-mir-16-1, hsa-mir-339, hsa-mir-106b, hsa-mir-361, hsa-mir-550a-2, hsa-mir-124-1, hsa-mir-100, hsa-mir-425, hsa-mir-215, hsa-mir-675, hsa-mir-642b, hsa-mir-323b, hsa-mir-374b, hsa-mir-520h,
hsa-mir-642a, hsa-mir-944, hsa-mir-630, hsa-mir-1303, hsa-mir-550a-1, hsa-mir-320c-1, hsa-mir-577, hsa-mir-3196, hsa-let-7c, hsa-mir-197, hsa-mir-629, hsa-mir-1234, hsa-mir-374a, hsa-mir-21, hsa-mir-3130-1, hsa-mir-320c-2, hsa-mir-9-2, hsa-mir-518a-1, hsa-mir-652, hsa-mir-1-2, hsa-mir-127, hsa-mir-1229, hsa-mir-151b, hsa-mir-222, hsa-mir-1299,
hsa-mir-150, hsa-mir-147a, hsa-mir-192, hsa-mir-30e, hsa-mir-519d, hsa-let-7g, hsa-mir-614, hsa-mir-454, hsa-mir-194-2, hsa-mir-210, hsa-mir-130a, hsa-mir-550a-3, hsa-mir-767, hsa-mir-378i, hsa-mir-372, hsa-mir-320b-1, hsa-mir-874, hsa-mir-640, hsa-mir-221, hsa-mir-155, hsa-mir-1247, hsa-mir-494, hsa-mir-521-2, hsa-let-7f-1, hsa-mir-410,
hsa-mir-153-1, hsa-mir-552, hsa-mir-450a-2, hsa-mir-3179-1, hsa-mir-516a-2, hsa-mir-345, hsa-mir-509-3, hsa-mir-346, hsa-mir-217, hsa-let-7i
